adipose tissue
Homo sapiens, Harmonizome dataset TISSUES Experimental Tissue Protein Expression Evidence Scores

Connective tissue in which fat is stored and which has the cells distended by droplets of fat. (BRENDA Tissue and Enzyme Source Ontology, BTO_0001487)

Set type: tissue
Association: protein-tissue associations by integrating evidence from experimental studies
Measurement: association by data aggregation

Genes (726):
PLIN1, VIM, RPL41, EEF1A1, ANXA1, FABP4, RPS18, RPL13A, RPS16, LEP, HLA-B, RPS11, CST3, COL1A1, MGST1, RPL4, TMSB4XP4, B2M, SPARC, FASN, RPL10, RPS2, RPL13, CD36, H1-4,
RPS5, G0S2, AHNAK, PSAP, SAA1, IFITM2, HSP90B1, CFD, RPS24, EEF2, TAGLN, TPT1, UBB, MMP2, UBC, MGP, SNORD1C, PDIA3, CD163, AKR1C2, FGL2, LASP1, CD164, ZEB2, PPP1R1A,
ADIPOQ, FCGBP, WTAP, SLC25A3, DPEP1, RTN4, CILP, NOXO1, RAB13, MDH1, RAB1A, TNNI1, UGP2, EHD2, MDH2, LAMC1, GLUD2, LIMA1, CAPNS1, PLIN4, PLIN2, LDHB, LDHA, CRYAB, RAD23A,
RAD23B, PTMS, INHBB, CD99, CFL1, COL4A2, PLVAP, PIGR, SRSF5, NDRG2, ZMAT2, TMEM14B, RETSAT, COX4I1, NFE2L1, ATP6V1F, SEPTIN7, IDH1, ACTG2, CLU, EPAS1, CD14, RHOQ, JUNB, IFITM1,
MPEG1, ST13, KDELR1, MYL11, SEPTIN2, LCE1D, CDH5, PTMAP7, AKAP12, NUCLEOLIN, TGFBR2, CD68, CD63, PLP2, CRIP2, CRIP1, HMGN2, PFDN5, PFDN2, NEB, C1QB, SERPINF1, TPM2, TPM3, TPM4,
TNS1, NQO1, CD74, RAB2A, SPP1, POLR3GL, NDUFV2, RPS3A, IFI6, ZFP36L2, ZFP36L1, CAP1, MTURN, JCHAIN, LGALS4, LGALS1, LGALS3, MYO1C, IL6ST, GINM1, S100A6, S100A4, IGFBP6, SLC35B2, HIPK3,
C1S, SLC44A2, FN1, HLA-DRB4, TSHZ2, FRMD8, CDC42, LILRB5, MSN, APEX1, ADH1B, MED16, AKR1C1, TNIP1, TOB1, EPHX1, RPLP2, MATR3, PHB2, IGKV1-5, PSMC1, DDR2, TTN, LYVE1, KTN1,
RPLP0, ATN1, ASPH, GYPC, ATF4, RPL30, RPL32, RPL35, RPL34, RPL38, CD151, EIF4G2, GAPDH, GPI, RPL23A, MFAP4, YWHAZ, CORO1C, FBLN1, COA3, CAT, NDUFA1, THRSP, BSG, PNRC2,
ATP5MG, RPS9, HSPA5, HSP90AA1, DSTN, THBS1, RASD1, CYC1, LY6E, SERPING1, HSPA8, HNRNPDL, FOXC1, VDAC1, RPS3, RPS6, RPS7, KIF5B, SLC25A6, RPS4X, RPN1, BST2, C1QC, TAF15, PNPLA2,
TRIP10, DDX17, PGRMC2, ARPC3, NUCB1, SRP9, PPP1CA, SFPQ, COX8A, PMP22, TAF10, RPS27A, ALDH9A1, MYC, ATP6V1G2, TUBA4A, IQGAP1, PRG4, PPP1CB, CAVIN1, APLP2, MYH9, MYH1, LIN9, TNNC2,
TNNC1, PEA15, SPCS2, STUB1, TYROBP, GPX3, NFIC, ALDOC, ALDOA, STAT3, RPL10A, EIF4B, EIF4H, SPTAN1, ACTA2, DUSP1, ELOVL5, RPL23, RPL21, RPL26, RPL27, RPL24, RPL28, RPL29, RPSA,
RPL22, ACSL1, ACSL6, STMN1, NDUFB10, IK, SF3B5, CEACAM5, CEACAM1, COL3A1, SEM1, RPS8, CXCL12, CSDE1, AP2M1, PARK7, RDX, MRFAP1, CLDN5, RAB11B, COX6B1, ARF3, ARF1, COL6A3, POLR2L,
POLR2E, PA2G4, PTP4A2, HSP90AB1, ANXA11, CKM, CKB, LTBP4, PTPRS, RRAGA, LIPA, NDUFS7, NDUFS5, RPL36A, ZNF91, HBA2, UCP2, CES1, RPL14, LIPE, COX7A1, RPS14, RPS15, RPS17, RPS12,
RPS13, GNAI2, COX7C, MTHFD1, ARHGDIB, NFKBIA, S100B, PSME1, LENG8, SPARCL1, TRIR, HEBP2, PCBP1, PCBP2, GSN, ATP2B4, PABPC1, AP3B2, SEPTIN11, C3, PPM1B, MON1A, SAA2, PCK1, PABPC3,
HNRNPA2B1, A2M, C12orf57, RPL11, RPL17, RPL15, ENY2, S1PR1, VAT1, MIR1244-1, HLA-DRA, RPL18, RPL19, SAT1, RANBP1, SF3A1, ADAR, HSPB6, MYH11, SYVN1, F8A2, NSF, CXCL14, UTRN, CD52,
ATP6V1E1, COX6A1, TMSB4X, EMP1, EMP3, TMBIM1, TMBIM6, RPS29, RPS28, KRTCAP2, CD248, HNRNPD, HNRNPK, TMED9, TMED2, OS9, ITSN1, CREG1, OXA1L, SSR2, RPS21, RPS20, SOD1, SOD2, AEBP1,
FOS, VTI1B, RPL37A, DDX24, NSA2, RTRAF, STAT5B, ANP32B, RPS23, RPS25, RPS27, RPS26, RABAC1, COX6C, RAB5C, NEDD8, ANP32CP, MORF4, GRINA, FHL1, RACK1, ACTC1, AQP7, ESYT1, LAPTM4A,
PTGIR, PTGIS, HSPA1A, FTH1, S100A11, ZC3H13, UBE2L3, TUBB, RABGGTB, MT2A, PRKCSH, FLNA, TNXB, S100A10, NOP53, ECH1, RPL9, RPL8, EEF1G, URI1, OAZ1, TPSB2, SERINC3, SERINC1, CALB2,
RPL6, RPL5, EDF1, VPS52, KLF2, ITM2B, MCAM, ACO1, JAK1, RPL7, SCD, MTIF3, SMARCC2, LGMN, SNRPD2, TRMT112, TMEM254, COX5B, GDI2, ACTN4, HLA-A, BCL6, KCTD12, STOM, CD24,
TLE5, ARCN1, DCN, DCXR, PPA1, CALU, CALR, LGALS12, ACACB, FTL, ENO1, ADRA2A, RPL12, MB, PDK4, RPL36AL, PTPN11, CALM1, CALM2, MCL1, SORBS1, OPTN, XRCC6, TIMP1, AOC2,
LAMB2, GBX2, EPB41L2, RPL18A, MAP1B, PRKAR2B, COL6A2, HNRNPL, HNRNPR, ITGB1, MXRA8, RPS4Y1, PPIA, PPIG, PLD3, YWHAE, MKNK2, MAP4, COL1A2, SFRP4, SFRP2, CRTAP, DNASE1L1, EGR1, DYNLL1,
MUC4, TRAPPC1, YWHAG, YWHAB, CTSL, CTSK, TPI1, HNRNPA1, HNRNPA0, UBA52, FBN1, YBX3, YBX1, CTSA, CTSB, YWHAH, CNBP, VWF, SYNGR2, LYZ, GLUL, UBA1, CTSZ, CTSD, BLOC1S1,
DBI, HNRNPH1, EFEMP1, RAB7A, RARRES2, TNMD, CALD1, PFN1, ANGPTL2, TNS2, HNRNPH3, HNRNPUL2, CIRBP, EIF4EBP2, GPD1, SELENBP1, ZFP36, KIF1C, LPL, CHRDL1, ANPEP, BCAP31, RPL35A, PSMA7, GPNMB,
BTF3, UQCRH, SAR1B, PRKAR1A, DGAT2, ARL6IP1, ARL6IP5, AGPAT2, GSTP1, NXF1, MEST, ANXA6, ANXA5, ANXA2, DNAJB1, EIF3A, EIF3L, TOMM7, PIK3R1, DNAJA1, TNFSF4, ITIH5, P4HB, CYBRD1, RBM39,
PHB1, ANKRD40, NDUFB8, VEGFB, MYL6, MYL2, RAC1, HLA-DPA1, MLF2, GRN, CDR1, TCEAL4, PLAAT3, MYL9, MYL1, RPL31, RPL37, RHOB, RHOC, RBP7, RBP4, FXYD1, FXYD5, CEBPD, CSNK2B,
CD34, RHOA, NPR3, CCDC80, RNASE1, TLN1, IGHA1, PFKFB3, MS4A6A, SET, ECHS1, HSPE1, PRDX1, SPATA33, SARNP, CAV1, ACADVL, CCDC3, LGALS3BP, APOE, APOD, UBE2D3, CHMP2A, DES, ATP5PF,
CLK1, ACAA2, KRT10, NHERF2, ATP5F1D, ATP5F1E, ATP5F1B, ATP5PO, ATP5PD, SAMHD1, SPTBN1, SBDS, CLIC1, CLIC4, TXNIP, PMS2P5, IGFBP5, IGFBP4, IGFBP3, APP, BRD2, SRRM2, MARCKS, CITED2, ATP5F1A,
PALMD, RAP1B, CCL21, H3-3B, MFGE8, OGFRL1, DPT, BNIP3L, TLCD2, FSTL1, JUN, ACTB, SF1, CMPK1, HLA-E, HLA-C, DDX5, APRT, LCP1, CD81, EIF3C, ASAH1, ALDH2, LAMP1, ATP6V0C,
PKM, OGA, TESK1, TIMP2, TIMP3, GPAM, TMSB10, PDGFRB, PRPF8, ACLY, HDLBP, PDCD4, HSPB1, ARHGAP45, MYL12B, MYL12A, TIMP4, AOC3, ADIRF, CARD9, SKP1, TBCA, ANKRD36, FZD4, CANX,
SNHG12
